Organism: Rattus norvegicus
Source: Gene Ontology annotations
Aspect: cellular component
Evidence codes: EXP inferred from experiment; IBA biological aspect of ancestor; IDA direct assay; IEA electronic annotation; ISO sequence orthology; ISS sequence or structural similarity

Genes annotated directly (14):
- Vmp1 (vacuole membrane protein 1): located in, EXP PMID:11785947; IEA
- Cln8 (CLN8, transmembrane ER and ERGIC protein): located in, ISS; IEA
- Whamm (WASP homolog associated with actin, golgi membranes and microtubules): is active in, IBA | located in, IEA; ISO
- Tm6sf2 (transmembrane 6 superfamily member 2): is active in, IBA | located in, ISS; IEA; ISO
- Tmed2 (transmembrane p24 trafficking protein 2): located in, EXP PMID:10214941; IEA; ISO
- Yif1b (Yip1 interacting factor homolog B, membrane trafficking protein): located in, EXP PMID:18685031; EXP PMID:26077767; IEA; ISO
- Stx5 (syntaxin 5): located in, EXP PMID:11323436; IDA PMID:7690687; EXP PMID:9307973; IEA
- Sec22b (SEC22 homolog B, vesicle trafficking protein): located in, EXP PMID:14742712; IEA
- Sting1 (stimulator of interferon response cGAMP interactor 1): is active in, IEA; ISO | located in, ISS; IEA; ISO
- Azin2 (antizyme inhibitor 2): located in, ISS; ISO
- Kdelr1 (KDEL endoplasmic reticulum protein retention receptor 1): located in, ISS; IEA
- Robo1 (roundabout guidance receptor 1): located in, EXP PMID:28859078; IEA
- Rab43 (RAB43, member RAS oncogene family): located in, ISS; ISO
- Stx17 (syntaxin 17): located in, EXP PMID:21545355; IEA; ISO

Genes annotated directly: located in, ISO (10):
- Vps13b (vacuolar protein sorting 13 homolog B)
- Trip11 (thyroid hormone receptor interactor 11)
- Prrg4 (proline rich and Gla domain 4)
- Bcap31 (B-cell receptor-associated protein 31)
- Slc35c2 (solute carrier family 35 member C2)
- Yif1a (Yip1 interacting factor homolog A, membrane trafficking protein)
- Mcfd2 (multiple coagulation factor deficiency 2, ER cargo receptor complex subunit)
- Sppl3 (signal peptide peptidase like 3)
- Mgat4d (MGAT4 family, member D)
- Gorasp1 (golgi reassembly stacking protein 1)

Genes annotated directly: located in, ISS; IEA; ISO (12):
Atp6ap1, Golga2, Lamp5, Mppe1, Nat8, Nat8b, Plpp3, Rab2a, Tmed1, Tmed10, Tmed3, Vma12

Genes annotated directly: located in, IEA (10):
- Ergic2 (ERGIC and golgi 2)
- Tmed7 (transmembrane p24 trafficking protein 7)
- Atp6ap1l (ATPase H+ transporting accessory protein 1 like)
- Tmed5 (transmembrane p24 trafficking protein 5)
- Tmed9 (transmembrane p24 trafficking protein 9)
- Osbpl9 (oxysterol binding protein-like 9)
- Osbpl10 (oxysterol binding protein-like 10)
- Aspscr1 (ASPSCR1 tether for SLC2A4, UBX domain containing)
- Lman1l (lectin, mannose-binding, 1 like)
- Piezo1 (piezo-type mechanosensitive ion channel component 1)

Genes annotated directly: located in, IEA; ISO (5):
- Ergic3 (ERGIC and golgi 3)
- Lman1 (lectin, mannose-binding, 1)
- Surf4 (surfeit 4)
- Ergic1
- Vma21 (vacuolar ATPase assembly factor VMA21)

GO term: endoplasmic reticulum-Golgi intermediate compartment membrane
The lipid bilayer surrounding any of the compartments of the endoplasmic reticulum (ER)-Golgi intermediate compartment system.
Identifier: GO:0033116
Synonyms: ER-Golgi intermediate compartment membrane
Parent terms: is a bounding membrane of organelle; part of endoplasmic reticulum-Golgi intermediate compartment
